Disease: Duane retraction syndrome 3
Species: Homo sapiens
Database: Rat Genome Database disease ontology annotations
Description: A Duane retraction syndrome that has material basis in heterozygous mutation in the MAFB gene on chromosome 20q12.
Identifier: DOID:0061029
Synonyms: Duane retraction syndrome 3 with or without deafness; Duane retraction syndrome type 3; Duane syndrome type 3; DURS3
Parent terms: is a autosomal dominant disease; is a Duane retraction syndrome
Evidence codes: IAGP association of genotype and phenotype

Genes annotated directly (1):
- MAFB (MAF bZIP transcription factor B): IAGP from ClinVar; IAGP from OMIM; IAGP from ClinVar PMID:22387013; 2 more
